Tonsil-L2-MBC Derived IgG+ PC
Homo sapiens, Enrichr library Azimuth 2023

Set type: marker genes of a cell type
Resource: https://azimuth.hubmapconsortium.org/

Genes (9):
- SLAMF7 (SLAM family member 7)
- TLCD4 (TLC domain containing 4)
- RGS1 (regulator of G protein signaling 1)
- AMPD1 (adenosine monophosphate deaminase 1)
- SMPDL3B (sphingomyelin phosphodiesterase acid like 3B)
- TENT5C (terminal nucleotidyltransferase 5C)
- SDC1 (syndecan 1)
- PAIP2B (poly(A) binding protein interacting protein 2B)
- LINC00582 (long independently transcribed non-coding RNA 582)
